Organism: Homo sapiens
Source: Harmonizome dataset DisGeNET Gene-Disease Associations
Set type: disease
Association: gene-disease associations curated from genetic association studies
Measurement: genetic association by data aggregation from genome-wide association and other genetic association studies

Genes (14):
ANGPT2, APOE, BCL2, CD34, CDKN2A, IGH, IGK, JUNB, KRT20, LOC102723407, LOC102724971, MS4A1, PEBP1, TEK

Gene list: Cutaneous B-Cell Non-Hodgkin Lymphoma
Link: https://www.disgenet.org/browser/0/1/0/C1511566
